retinoic acid 4-hydroxylase activity
Homo sapiens, Harmonizome dataset GO Molecular Function Annotations 2023

Catalysis of the conversion of retinoic acid to 4-hydroxy-retinoic acid. (Gene Ontology, GO_0008401)

Link: http://amigo.geneontology.org/amigo/term/GO:0008401
Set type: molecular function
Association: gene-molecular function associations from curated gene annotations
Measurement: association by literature curation

Genes (10):
CYP3A4 CYP3A7 CYP2W1 CYP26A1 CYP2C8 CYP26C1 CYP2C18 CYP3A5 CYP2S1 CYP26B1
